# TCF7L2

Organism: Homo sapiens
Source: Harmonizome dataset Pathway Commons Protein-Protein Interactions
Set type: interacting protein
Association: protein-protein associations from low-throughput or high-throughput protein-protein interaction data
Measurement: association by data aggregation

transcription factor 7-like 2 (T-cell specific, HMG-box). This gene encodes a high mobility group (HMG) box-containing transcription factor that plays a key role in the Wnt signaling pathway. The protein has been implicated in blood glucose homeostasis. Genetic variants of this gene are associated with increased risk of type 2 diabetes. Several transcript variants encoding multiple different isoforms have been found for this gene.[provided by RefSeq, Oct 2010] (NCBI Entrez Gene Database, 6934)

Genes (186):
GPAM, H2AC20, NOTCH3, EP300, H4C6, H2BC12L, DDX41, H3C15, E2F3, DHCR7, TLE4, PMM1, GTPBP2, NUP205, TNIK, PSEN1, H2AC7, SLC25A6, NCAPG, UBE2I, SMARCA1, HSPA5, PRKDC, DDX21, GPD2,
H2BC7, NLK, H2BC14, RBSN, IMPA1, TECR, TLE1, H2BC13, ALPI, RPS27L, WRN, HDAC2, XRCC6, CTBP2, PGAP1, FBLN1, NPLOC4, CSNK2A1, CTBP1, NUMA1, SLC25A3, PSMA3, HELLS, HSPA9, H2AB1,
ACADS, KRT9, TLE5, RAC1, ZBED4, RUNX3, LRPPRC, ADGRF5, MATR3, ATAD3A, SUN2, CPT1A, JRK, SLC25A4, NAT10, ZBTB33, DOCK8, TRRAP, AKAP8, ATP1A1, HDAC8, HNF4A, SLC27A4, SHOC2, RFC1,
ZC3H11A, H2BC11, KRT1, MYO6, NUP93, SLC16A3, MYBBP1A, MSH6, NDUFS1, POLG, KRT14, TLE2, RHOT2, RPS3, HDAC3, ZNF300, MMP16, INTS6, H3-4, NUP98, H2BC3, ELAVL1, JUN, HADHA, KLF4,
SLC2A1, PCLO, TMEM33, RHOT1, L3MBTL3, DDB1, SEC61A1, DAZAP2, ENOX2, H3-3A, ZNF148, H2BC12, SFMBT1, HDAC1, HSPA6, CEBPZ, NOC2L, SLC25A5, H2AZ1, TLE3, H2BC26, DHX9, HNRNPU, MAD2L2, H2BC5,
CTNNB1, SCD, ITGB1, HLTF, CTNNBIP1, RB1, H2AX, CCDC9, SMPD4, UBA52, TRIM23, CTNNA1, SUMO2, DHX33, H2AC19, H2BC15, MSH2, JUP, H3C2, TRIM28, TLE6, KDM1A, H2AC4, H2AC14, CLASP1,
LMNA, ATP2A2, TNXB, NUCLEOLIN, INTS5, DAXX, FOXM1, SLC25A10, NOLC1, EFTUD2, MYO1C, XRCC5, MYO1B, TFRC, INTS3, TCERG1, KAT2A, AFG3L2, HIC1, AGPAT5, CSNK2A2, H2BC21, IMMT, ALB, UBC,
RAB13, H2AC6, AHCTF1, H2BC9, H2BC17, H2BC1, EEF1A1, PARP1, STT3A, LBR, SP1

Link: http://www.ncbi.nlm.nih.gov/gene/6934
